Organism: Homo sapiens
Source: Orphanet rare diseases and associated genes

Associated genes (1):
- CARD11 (caspase recruitment domain family member 11): disease-causing germline mutation(s) (gain of function), PMID:23129749 PMID:25352053 PMID:25930198

Disease: BENTA disease
A rare primary immunodeficiency characterized by infantile onset of generalized lymphadenopathy, splenomegaly, and lymphocytosis, with excessive polyclonal expansion of B-cells. Patients present recurrent infections and impaired T-cell and antibody responses, while overt autoimmune manifestations are usually absent. Occurrence of B-cell malignancy later in life has been reported.
Identifier: ORPHA:464336
Parent terms: is a Non-severe combined immunodeficiency
